Organism: Mus musculus
Source: Gene Ontology annotations
Aspect: cellular component
Evidence codes: IEA electronic annotation; TAS traceable author statement

Genes annotated directly (3):
- Lamb1 (laminin B1): part of, TAS PMID:21421915; IEA
- Lamc3 (laminin gamma 3): part of, TAS PMID:21421915; IEA
- Lama2 (laminin, alpha 2): part of, TAS PMID:21421915; IEA

GO term: laminin-213 trimer
A laminin complex composed of alpha2, beta1 and gamma3 polypeptide chains.
Identifier: GO:0043261
Synonyms: laminin-12 complex; laminin-213 complex
Parent terms: is a laminin trimer
